# combined oxidative phosphorylation deficiency 28

Organism: Saccharomyces cerevisiae S288C
Source: Alliance of Genome Resources disease annotations
Evidence codes: IEA electronic annotation

A combined oxidative phosphorylation deficiency that has material basis in homozygous or compound heterozygous mutation in the SLC25A26 gene on chromosome 3p14.1.

Associated genes (1):
- PET8 (Pet8p): implicated via orthology, IEA based on CG4743 (Dme), SLC25A26 (Hsa)

Identifier: DOID:0111470
Synonyms: COXPD28; neonatal severe cardiopulmonary failure due to mitochondrial methylation defect
Parent terms: is a autosomal recessive disease; is a combined oxidative phosphorylation deficiency
